# A2NVP9 (part 2 of 4)

Organism: Homo sapiens
Source: GTRD 20.06
Method: at least one ChIP-seq meta-cluster of the factor in the promoter, -1000 to +100 bp from the transcription start site

Bound genes, continued:
ENSG00000182257, ENSG00000182621, ENSG00000182912, ENSG00000183432, ENSG00000184012, ENSG00000184220, ENSG00000186184, ENSG00000186301, ENSG00000186448, ENSG00000186676, ENSG00000186854, ENSG00000187534, ENSG00000187812, ENSG00000188223, ENSG00000188280, ENSG00000188365, ENSG00000196295, ENSG00000196605, ENSG00000196826, ENSG00000197182, ENSG00000197536, ENSG00000197912, ENSG00000197943, ENSG00000198106, ENSG00000198277,
ENSG00000198948, ENSG00000199815, ENSG00000200084, ENSG00000202260, ENSG00000203441, ENSG00000203546, ENSG00000203709, ENSG00000203761, ENSG00000203804, ENSG00000204055, ENSG00000204060, ENSG00000204253, ENSG00000204429, ENSG00000204860, ENSG00000205361, ENSG00000205464, ENSG00000205682, ENSG00000205794, ENSG00000206145, ENSG00000206417, ENSG00000212127, ENSG00000213025, ENSG00000213126, ENSG00000213148, ENSG00000213279,
ENSG00000213295, ENSG00000213297, ENSG00000213310, ENSG00000213443, ENSG00000213561, ENSG00000213608, ENSG00000213755, ENSG00000213904, ENSG00000214106, ENSG00000214283, ENSG00000214298, ENSG00000214347, ENSG00000214439, ENSG00000214549, ENSG00000214581, ENSG00000214796, ENSG00000214869, ENSG00000214900, ENSG00000215067, ENSG00000215110, ENSG00000215146, ENSG00000215154, ENSG00000215221, ENSG00000215409, ENSG00000215447,
ENSG00000215464, ENSG00000215483, ENSG00000215492, ENSG00000215878, ENSG00000216331, ENSG00000216775, ENSG00000217120, ENSG00000217404, ENSG00000217557, ENSG00000217643, ENSG00000217801, ENSG00000218976, ENSG00000220585, ENSG00000220804, ENSG00000221042, ENSG00000221753, ENSG00000221990, ENSG00000223039, ENSG00000223117, ENSG00000223401, ENSG00000223473, ENSG00000223478, ENSG00000223508, ENSG00000223546, ENSG00000223562,
ENSG00000223635, ENSG00000223653, ENSG00000223734, ENSG00000223741, ENSG00000223745, ENSG00000223910, ENSG00000223973, ENSG00000224032, ENSG00000224043, ENSG00000224078, ENSG00000224080, ENSG00000224087, ENSG00000224311, ENSG00000224339, ENSG00000224358, ENSG00000224367, ENSG00000224407, ENSG00000224467, ENSG00000224482, ENSG00000224505, ENSG00000224579, ENSG00000224614, ENSG00000224616, ENSG00000224647, ENSG00000224689,
ENSG00000224727, ENSG00000224786, ENSG00000224896, ENSG00000224897, ENSG00000224988, ENSG00000225067, ENSG00000225078, ENSG00000225234, ENSG00000225302, ENSG00000225416, ENSG00000225442, ENSG00000225473, ENSG00000225506, ENSG00000225511, ENSG00000225521, ENSG00000225549, ENSG00000225642, ENSG00000225728, ENSG00000225746, ENSG00000225806, ENSG00000225870, ENSG00000225880, ENSG00000225885, ENSG00000225925, ENSG00000225981,
ENSG00000226133, ENSG00000226200, ENSG00000226243, ENSG00000226352, ENSG00000226396, ENSG00000226435, ENSG00000226445, ENSG00000226486, ENSG00000226580, ENSG00000226702, ENSG00000226747, ENSG00000226803, ENSG00000226853, ENSG00000226864, ENSG00000226900, ENSG00000226965, ENSG00000226989, ENSG00000227028, ENSG00000227036, ENSG00000227038, ENSG00000227141, ENSG00000227177, ENSG00000227179, ENSG00000227181, ENSG00000227291,
ENSG00000227363, ENSG00000227398, ENSG00000227492, ENSG00000227532, ENSG00000227540, ENSG00000227573, ENSG00000227589, ENSG00000227671, ENSG00000227702, ENSG00000227773, ENSG00000227775, ENSG00000227946, ENSG00000227953, ENSG00000228040, ENSG00000228043, ENSG00000228098, ENSG00000228175, ENSG00000228238, ENSG00000228265, ENSG00000228274, ENSG00000228288, ENSG00000228289, ENSG00000228293, ENSG00000228323, ENSG00000228327,
ENSG00000228350, ENSG00000228393, ENSG00000228404, ENSG00000228624, ENSG00000228737, ENSG00000228791, ENSG00000228801, ENSG00000228839, ENSG00000228903, ENSG00000228917, ENSG00000229016, ENSG00000229131, ENSG00000229291, ENSG00000229303, ENSG00000229332, ENSG00000229388, ENSG00000229399, ENSG00000229447, ENSG00000229473, ENSG00000229539, ENSG00000229582, ENSG00000229593, ENSG00000229666, ENSG00000229715, ENSG00000229751,
ENSG00000229766, ENSG00000229970, ENSG00000230021, ENSG00000230061, ENSG00000230091, ENSG00000230124, ENSG00000230165, ENSG00000230192, ENSG00000230212, ENSG00000230310, ENSG00000230337, ENSG00000230425, ENSG00000230434, ENSG00000230530, ENSG00000230593, ENSG00000230641, ENSG00000230658, ENSG00000230710, ENSG00000230929, ENSG00000230955, ENSG00000230980, ENSG00000230990, ENSG00000231102, ENSG00000231113, ENSG00000231150,
ENSG00000231154, ENSG00000231170, ENSG00000231294, ENSG00000231304, ENSG00000231351, ENSG00000231362, ENSG00000231381, ENSG00000231409, ENSG00000231466, ENSG00000231516, ENSG00000231565, ENSG00000231584, ENSG00000231622, ENSG00000231648, ENSG00000231655, ENSG00000231700, ENSG00000231711, ENSG00000231770, ENSG00000231856, ENSG00000231916, ENSG00000232044, ENSG00000232046, ENSG00000232059, ENSG00000232096, ENSG00000232098,
ENSG00000232104, ENSG00000232212, ENSG00000232238, ENSG00000232342, ENSG00000232455, ENSG00000232559, ENSG00000232743, ENSG00000232848, ENSG00000232912, ENSG00000232963, ENSG00000232994, ENSG00000233047, ENSG00000233058, ENSG00000233098, ENSG00000233105, ENSG00000233203, ENSG00000233205, ENSG00000233255, ENSG00000233270, ENSG00000233328, ENSG00000233396, ENSG00000233405, ENSG00000233483, ENSG00000233509, ENSG00000233516,
ENSG00000233672, ENSG00000233730, ENSG00000233766, ENSG00000233806, ENSG00000233830, ENSG00000233836, ENSG00000233846, ENSG00000233860, ENSG00000233868, ENSG00000233885, ENSG00000233937, ENSG00000233971, ENSG00000234061, ENSG00000234076, ENSG00000234177, ENSG00000234261, ENSG00000234323, ENSG00000234494, ENSG00000234604, ENSG00000234625, ENSG00000234678, ENSG00000235010, ENSG00000235013, ENSG00000235020, ENSG00000235021,
ENSG00000235042, ENSG00000235159, ENSG00000235211, ENSG00000235214, ENSG00000235312, ENSG00000235354, ENSG00000235489, ENSG00000235494, ENSG00000235790, ENSG00000235829, ENSG00000235901, ENSG00000235910, ENSG00000235944, ENSG00000235945, ENSG00000235957, ENSG00000235967, ENSG00000235993, ENSG00000236021, ENSG00000236053, ENSG00000236080, ENSG00000236107, ENSG00000236200, ENSG00000236269, ENSG00000236307, ENSG00000236352,
ENSG00000236442, ENSG00000236445, ENSG00000236474, ENSG00000236591, ENSG00000236617, ENSG00000236643, ENSG00000236666, ENSG00000236677, ENSG00000236714, ENSG00000236944, ENSG00000236963, ENSG00000237021, ENSG00000237054, ENSG00000237138, ENSG00000237163, ENSG00000237170, ENSG00000237217, ENSG00000237298, ENSG00000237331, ENSG00000237436, ENSG00000237439, ENSG00000237553, ENSG00000237719, ENSG00000237854, ENSG00000237864,
ENSG00000238073, ENSG00000238150, ENSG00000238246, ENSG00000238290, ENSG00000239227, ENSG00000239280, ENSG00000239523, ENSG00000239969, ENSG00000240033, ENSG00000240216, ENSG00000240429, ENSG00000240524, ENSG00000240535, ENSG00000240751, ENSG00000240774, ENSG00000240777, ENSG00000240790, ENSG00000240875, ENSG00000241022, ENSG00000241103, ENSG00000241143, ENSG00000241202, ENSG00000241383, ENSG00000241411, ENSG00000241592,
ENSG00000241907, ENSG00000241975, ENSG00000241990, ENSG00000242073, ENSG00000242136, ENSG00000242267, ENSG00000242337, ENSG00000242444, ENSG00000242552, ENSG00000242602, ENSG00000242759, ENSG00000242850, ENSG00000243024, ENSG00000243225, ENSG00000243300, ENSG00000243402, ENSG00000243479, ENSG00000243675, ENSG00000243695, ENSG00000244062, ENSG00000244153, ENSG00000244239, ENSG00000244300, ENSG00000244301, ENSG00000244480,
ENSG00000244513, ENSG00000244541, ENSG00000244560, ENSG00000244619, ENSG00000244879, ENSG00000245059, ENSG00000245281, ENSG00000245330, ENSG00000245468, ENSG00000245750, ENSG00000245904, ENSG00000245958, ENSG00000246250, ENSG00000246263, ENSG00000246283, ENSG00000246889, ENSG00000247324, ENSG00000248015, ENSG00000248050, ENSG00000248101, ENSG00000248121, ENSG00000248222, ENSG00000248227, ENSG00000248238, ENSG00000248286,
ENSG00000248350, ENSG00000248408, ENSG00000248444, ENSG00000248515, ENSG00000248517, ENSG00000248740, ENSG00000248766, ENSG00000248807, ENSG00000248925, ENSG00000248926, ENSG00000248986, ENSG00000249069, ENSG00000249084, ENSG00000249085, ENSG00000249141, ENSG00000249238, ENSG00000249240, ENSG00000249262, ENSG00000249266, ENSG00000249332, ENSG00000249345, ENSG00000249352, ENSG00000249472, ENSG00000249494, ENSG00000249572,
ENSG00000249600, ENSG00000249601, ENSG00000249673, ENSG00000249686, ENSG00000249721, ENSG00000249776, ENSG00000249849, ENSG00000249898, ENSG00000249950, ENSG00000249956, ENSG00000249985, ENSG00000250061, ENSG00000250222, ENSG00000250244, ENSG00000250247, ENSG00000250299, ENSG00000250357, ENSG00000250519, ENSG00000250522, ENSG00000250529, ENSG00000250620, ENSG00000250629, ENSG00000250644, ENSG00000250678, ENSG00000250770,
ENSG00000250771, ENSG00000250825, ENSG00000250938, ENSG00000251003, ENSG00000251161, ENSG00000251209, ENSG00000251301, ENSG00000251309, ENSG00000251325, ENSG00000251374, ENSG00000251396, ENSG00000251427, ENSG00000251495, ENSG00000251535, ENSG00000251537, ENSG00000251569, ENSG00000251583, ENSG00000251685, ENSG00000252139, ENSG00000252296, ENSG00000252787, ENSG00000253086, ENSG00000253125, ENSG00000253217, ENSG00000253244,
ENSG00000253290, ENSG00000253320, ENSG00000253348, ENSG00000253467, ENSG00000253512, ENSG00000253535, ENSG00000253552, ENSG00000253567, ENSG00000253582, ENSG00000253603, ENSG00000253605, ENSG00000253618, ENSG00000253669, ENSG00000253691, ENSG00000253695, ENSG00000253702, ENSG00000253801, ENSG00000253852, ENSG00000253861, ENSG00000253893, ENSG00000253912, ENSG00000253917, ENSG00000253964, ENSG00000254131, ENSG00000254233,
ENSG00000254275, ENSG00000254332, ENSG00000254333, ENSG00000254342, ENSG00000254418, ENSG00000254454, ENSG00000254456, ENSG00000254583, ENSG00000254594, ENSG00000254607, ENSG00000254623, ENSG00000254692, ENSG00000254732, ENSG00000254762, ENSG00000254791, ENSG00000254854, ENSG00000254860, ENSG00000254929, ENSG00000254953, ENSG00000255014, ENSG00000255073, ENSG00000255104, ENSG00000255115, ENSG00000255139, ENSG00000255169,
ENSG00000255182, ENSG00000255188, ENSG00000255198, ENSG00000255234, ENSG00000255254, ENSG00000255257, ENSG00000255280, ENSG00000255288, ENSG00000255292, ENSG00000255356, ENSG00000255369, ENSG00000255418, ENSG00000255439, ENSG00000255448, ENSG00000255507, ENSG00000255508, ENSG00000255513, ENSG00000255517, ENSG00000255544, ENSG00000255563, ENSG00000255568, ENSG00000255583, ENSG00000255641, ENSG00000255669, ENSG00000255819,
ENSG00000255835, ENSG00000255899, ENSG00000255966, ENSG00000255992, ENSG00000256028, ENSG00000256044, ENSG00000256073, ENSG00000256083, ENSG00000256098, ENSG00000256100, ENSG00000256155, ENSG00000256206, ENSG00000256237, ENSG00000256343, ENSG00000256353, ENSG00000256407, ENSG00000256500, ENSG00000256591, ENSG00000256632, ENSG00000256748, ENSG00000256769, ENSG00000256810, ENSG00000256825, ENSG00000256861, ENSG00000256950,
ENSG00000256966, ENSG00000257052, ENSG00000257129, ENSG00000257155, ENSG00000257169, ENSG00000257303, ENSG00000257345, ENSG00000257379, ENSG00000257545, ENSG00000257599, ENSG00000257624, ENSG00000257635, ENSG00000257643, ENSG00000257800, ENSG00000257818, ENSG00000257847, ENSG00000257848, ENSG00000257921, ENSG00000258072, ENSG00000258120, ENSG00000258128, ENSG00000258184, ENSG00000258186, ENSG00000258256, ENSG00000258284,
ENSG00000258285, ENSG00000258304, ENSG00000258311, ENSG00000258325, ENSG00000258381, ENSG00000258457, ENSG00000258465, ENSG00000258469, ENSG00000258539, ENSG00000258560, ENSG00000258565, ENSG00000258633, ENSG00000258650, ENSG00000258655, ENSG00000258665, ENSG00000258677, ENSG00000258691, ENSG00000258707, ENSG00000258790, ENSG00000258829, ENSG00000258881, ENSG00000258893, ENSG00000258896, ENSG00000258924, ENSG00000258957,
ENSG00000258982, ENSG00000259023, ENSG00000259053, ENSG00000259060, ENSG00000259066, ENSG00000259084, ENSG00000259088, ENSG00000259132, ENSG00000259164, ENSG00000259205, ENSG00000259217, ENSG00000259242, ENSG00000259288, ENSG00000259316, ENSG00000259322, ENSG00000259347, ENSG00000259349, ENSG00000259380, ENSG00000259404, ENSG00000259424, ENSG00000259441, ENSG00000259459, ENSG00000259467, ENSG00000259477, ENSG00000259522,
ENSG00000259544, ENSG00000259562, ENSG00000259564, ENSG00000259572, ENSG00000259577, ENSG00000259602, ENSG00000259630, ENSG00000259641, ENSG00000259665, ENSG00000259669, ENSG00000259687, ENSG00000259699, ENSG00000259700, ENSG00000259786, ENSG00000259826, ENSG00000259827, ENSG00000259848, ENSG00000259867, ENSG00000259943, ENSG00000259983, ENSG00000260000, ENSG00000260018, ENSG00000260057, ENSG00000260101, ENSG00000260156,
ENSG00000260159, ENSG00000260165, ENSG00000260170, ENSG00000260173, ENSG00000260213, ENSG00000260219, ENSG00000260233, ENSG00000260285, ENSG00000260342, ENSG00000260404, ENSG00000260475, ENSG00000260493, ENSG00000260498, ENSG00000260519, ENSG00000260565, ENSG00000260572, ENSG00000260608, ENSG00000260622, ENSG00000260658, ENSG00000260678, ENSG00000260729, ENSG00000260735, ENSG00000260742, ENSG00000260778, ENSG00000260782,
ENSG00000260874, ENSG00000260899, ENSG00000260910, ENSG00000260927, ENSG00000261029, ENSG00000261067, ENSG00000261071, ENSG00000261202, ENSG00000261242, ENSG00000261265, ENSG00000261420, ENSG00000261423, ENSG00000261485, ENSG00000261553, ENSG00000261595, ENSG00000261606, ENSG00000261717, ENSG00000261804, ENSG00000261832, ENSG00000261884, ENSG00000261886, ENSG00000262097, ENSG00000262099, ENSG00000262302, ENSG00000262304,
ENSG00000262587, ENSG00000262633, ENSG00000262660, ENSG00000262801, ENSG00000262879, ENSG00000263020, ENSG00000263063, ENSG00000263096, ENSG00000263212, ENSG00000263312, ENSG00000263648, ENSG00000263809, ENSG00000263884, ENSG00000263934, ENSG00000264031, ENSG00000264057, ENSG00000264187, ENSG00000264300, ENSG00000264311, ENSG00000264458, ENSG00000264488, ENSG00000264503, ENSG00000264538, ENSG00000264545, ENSG00000264630,
ENSG00000264668, ENSG00000264714, ENSG00000264772, ENSG00000264920, ENSG00000265008, ENSG00000265125, ENSG00000265342, ENSG00000265818, ENSG00000265888, ENSG00000265907, ENSG00000266086, ENSG00000266181, ENSG00000266501, ENSG00000266527, ENSG00000266673, ENSG00000266844, ENSG00000266885, ENSG00000266904, ENSG00000266929, ENSG00000266955, ENSG00000266969, ENSG00000267001, ENSG00000267002, ENSG00000267032, ENSG00000267059,
ENSG00000267076, ENSG00000267140, ENSG00000267150, ENSG00000267162, ENSG00000267174, ENSG00000267228, ENSG00000267261, ENSG00000267278, ENSG00000267282, ENSG00000267287, ENSG00000267314, ENSG00000267315, ENSG00000267321, ENSG00000267322, ENSG00000267334, ENSG00000267340, ENSG00000267396, ENSG00000267416, ENSG00000267426, ENSG00000267452, ENSG00000267475, ENSG00000267477, ENSG00000267561, ENSG00000267594, ENSG00000267598,
ENSG00000267623, ENSG00000267653, ENSG00000267733, ENSG00000267740, ENSG00000267768, ENSG00000267775, ENSG00000267852, ENSG00000268061, ENSG00000268107, ENSG00000268133, ENSG00000268364, ENSG00000268400, ENSG00000268564, ENSG00000268643, ENSG00000268744, ENSG00000268750, ENSG00000268784, ENSG00000268790, ENSG00000268858, ENSG00000268870, ENSG00000268889, ENSG00000269038, ENSG00000269253, ENSG00000269307, ENSG00000269473,
ENSG00000269533, ENSG00000269590, ENSG00000269646, ENSG00000269811, ENSG00000269859, ENSG00000269921, ENSG00000269966, ENSG00000270024, ENSG00000270084, ENSG00000270149, ENSG00000270188, ENSG00000270269, ENSG00000270316, ENSG00000270419, ENSG00000270499, ENSG00000270549, ENSG00000270562, ENSG00000270607, ENSG00000270619, ENSG00000270632, ENSG00000270775, ENSG00000270861, ENSG00000270868, ENSG00000270954, ENSG00000270997,
ENSG00000271040, ENSG00000271078, ENSG00000271180, ENSG00000271200, ENSG00000271380, ENSG00000271741, ENSG00000271784, ENSG00000271853, ENSG00000271855, ENSG00000271888, ENSG00000271991, ENSG00000272057, ENSG00000272086, ENSG00000272104, ENSG00000272145, ENSG00000272146, ENSG00000272162, ENSG00000272164, ENSG00000272172, ENSG00000272192, ENSG00000272195, ENSG00000272273, ENSG00000272277, ENSG00000272407, ENSG00000272410,
ENSG00000272438, ENSG00000272459, ENSG00000272508, ENSG00000272556, ENSG00000272562, ENSG00000272617, ENSG00000272645, ENSG00000272662, ENSG00000272677, ENSG00000272693, ENSG00000272714, ENSG00000272721, ENSG00000272752, ENSG00000272762, ENSG00000272822, ENSG00000272865, ENSG00000272869, ENSG00000272888, ENSG00000272894, ENSG00000272896, ENSG00000272916, ENSG00000272921, ENSG00000272994, ENSG00000273015, ENSG00000273018,
ENSG00000273025, ENSG00000273046, ENSG00000273066, ENSG00000273084, ENSG00000273106, ENSG00000273154, ENSG00000273179, ENSG00000273184, ENSG00000273249, ENSG00000273269, ENSG00000273270, ENSG00000273297, ENSG00000273345, ENSG00000273432, ENSG00000273571, ENSG00000273586, ENSG00000273596, ENSG00000273623, ENSG00000273637, ENSG00000273639, ENSG00000273654, ENSG00000273674, ENSG00000273734, ENSG00000273796, ENSG00000273812,
ENSG00000274055, ENSG00000274197, ENSG00000274259, ENSG00000274322, ENSG00000274430, ENSG00000274605, ENSG00000274732, ENSG00000274760, ENSG00000274922, ENSG00000275017, ENSG00000275198, ENSG00000275613, ENSG00000275634, ENSG00000275645, ENSG00000275646, ENSG00000275656, ENSG00000275674, ENSG00000275839, ENSG00000276089, ENSG00000276107, ENSG00000276116, ENSG00000276185, ENSG00000276398, ENSG00000276418, ENSG00000276637,
ENSG00000276706, ENSG00000276784, ENSG00000276805, ENSG00000277013, ENSG00000277099, ENSG00000277108, ENSG00000277142, ENSG00000277320, ENSG00000277460, ENSG00000277524, ENSG00000277542, ENSG00000277583, ENSG00000277602, ENSG00000277670, ENSG00000277830, ENSG00000277966, ENSG00000278013, ENSG00000278040, ENSG00000278382, ENSG00000278592, ENSG00000278802, ENSG00000278951, ENSG00000278952, ENSG00000278965, ENSG00000278992,
ENSG00000278999, ENSG00000279002, ENSG00000279015, ENSG00000279029, ENSG00000279040, ENSG00000279056, ENSG00000279069, ENSG00000279086, ENSG00000279123, ENSG00000279139, ENSG00000279140, ENSG00000279142, ENSG00000279166, ENSG00000279212, ENSG00000279221, ENSG00000279243, ENSG00000279255, ENSG00000279257, ENSG00000279259, ENSG00000279264, ENSG00000279302, ENSG00000279305, ENSG00000279306, ENSG00000279322, ENSG00000279329,
ENSG00000279340, ENSG00000279346, ENSG00000279354, ENSG00000279378, ENSG00000279407, ENSG00000279447, ENSG00000279450, ENSG00000279454, ENSG00000279460, ENSG00000279539, ENSG00000279579, ENSG00000279584, ENSG00000279602, ENSG00000279605, ENSG00000279613, ENSG00000279621, ENSG00000279629, ENSG00000279689, ENSG00000279691, ENSG00000279692, ENSG00000279704, ENSG00000279711, ENSG00000279753, ENSG00000279798, ENSG00000279850,
ENSG00000279865, ENSG00000279879, ENSG00000279886, ENSG00000279901, ENSG00000279939, ENSG00000279971, ENSG00000279976, ENSG00000279977, ENSG00000280010, ENSG00000280028, ENSG00000280032, ENSG00000280046, ENSG00000280054, ENSG00000280073, ENSG00000280129, ENSG00000280140, ENSG00000280151, ENSG00000280152, ENSG00000280156, ENSG00000280161, ENSG00000280186, ENSG00000280187, ENSG00000280229, ENSG00000280232, ENSG00000280240,
ENSG00000280247, ENSG00000280252, ENSG00000280265, ENSG00000280304, ENSG00000280311, ENSG00000280331, ENSG00000280347, ENSG00000280362, ENSG00000280365, ENSG00000280426, ENSG00000280440, ENSG00000280453, ENSG00000280671, ENSG00000280890, ENSG00000280893, ENSG00000280904, ENSG00000280987, ENSG00000281039, ENSG00000281071, ENSG00000281167, ENSG00000281311, ENSG00000281501, ENSG00000281676, ENSG00000282804, ENSG00000282827,
ENSG00000282870, ENSG00000282995, ENSG00000282996, ENSG00000283000, ENSG00000283023, ENSG00000283040, ENSG00000283108, ENSG00000283151, ENSG00000283156, ENSG00000283208, ENSG00000283246, ENSG00000283269, ENSG00000283321, ENSG00000283352, ENSG00000283390, ENSG00000283403, ENSG00000283411, ENSG00000283472, ENSG00000283485, ENSG00000283515, ENSG00000283549, ENSG00000283576, ENSG00000283590, ENSG00000283635, ENTPD1-AS1,
ENTPD3-AS1, ENTPD5, ENTPD6, ENTREP1, ENY2, EOGT, EOLA1, EOLA1-DT, EP300, EP400, EP400P1, EPAS1, EPB41, EPB41L1, EPB41L2, EPB41L3, EPB41L4A, EPB41L4B, EPB41L5, EPC1, EPCIP-AS1, EPDR1, EPG5, EPHA1, EPHA4,
EPHA6, EPHA7, EPHB3, EPHB4, EPHB6, EPHX1, EPHX2, EPHX4, EPIC1, EPM2A, EPM2AIP1, EPN1, EPN2, EPN3, EPOR, EPRS1, EPS15, EPS15-AS1, EPS8, EPS8L2, ERAL1, ERAP1, ERAP2, ERBB2, ERBB3,
ERBIN, ERC1, ERC2, ERCC3, ERCC4, ERCC5, ERCC6L2, ERCC6L2-AS1, ERCC8, ERF, ERG28, ERGIC1, ERGIC2, ERH, ERI1, ERI2, ERI3, ERICH1, ERICH6, ERICH6-AS1, ERLIN1, ERLIN2, ERMARD, ERN1, ERO1A,
ERO1B, ERP27, ERP29, ERRFI1, ERV3-1, ERVK3-1, ERVW-1, ESCO1, ESCO2, ESF1, ESR1, ESR2, ESRG, ESRP1, ESRP2, ESRRA, ESRRG, ESS2, ESYT1, ESYT2, ETF1, ETFA, ETFB, ETFBKMT, ETFDH,
ETHE1, ETNK1, ETNK1-DT, ETNK2, ETS1, ETS2, ETV2, ETV3, ETV5, ETV6, EVA1C, EVC, EVC2, EVI5, EVI5L, EWSR1, EWSR1P2, EXD1, EXD3, EXO1, EXOC1, EXOC2, EXOC3, EXOC4, EXOC5,
EXOC6, EXOC8, EXOSC1, EXOSC10, EXOSC2, EXOSC3, EXOSC4, EXOSC5, EXOSC6, EXOSC7, EXOSC8, EXOSC8P1, EXOSC9, EXPH5, EXT1, EXTL2, EXTL3, EYA1, EYA2, EYA3, EYS, EZH1, EZH2, F10, F11,
F13A1, F2, FAABTP, FAAH, FAAH2, FAAP20, FAAP24, FABP5, FABP5P3, FABP5P6, FADS1, FADS2, FADS3, FAF1, FAHD1, FAHD2A, FALEC, FAM107A, FAM107B, FAM110A, FAM110B, FAM111A, FAM111A-DT, FAM111B, FAM114A2,
FAM117A, FAM117B, FAM120AOS, FAM120B, FAM131A, FAM133B, FAM135A, FAM13A, FAM149B1, FAM151A, FAM151B-DT, FAM156A, FAM162A, FAM168A, FAM174B, FAM174C, FAM177B, FAM185A, FAM187A, FAM193A, FAM193B, FAM194C, FAM204A, FAM20B, FAM216A,
FAM217B, FAM218A, FAM21EP, FAM221B, FAM222A, FAM222B, FAM227A, FAM227B, FAM228A, FAM228B, FAM240B, FAM32A, FAM3A, FAM3B, FAM3C, FAM3D, FAM43A, FAM47E, FAM47E-STBD1, FAM53A, FAM76A, FAM76B, FAM81A, FAM86B1, FAM86B3P,
FAM86C1P, FAM86C2P, FAM86EP, FAM87B, FAM91A1, FAN1, FANCA, FANCB, FANCD2, FANCE, FANCG, FANCI, FANCM, FANK1, FAR1, FAR2-AS1, FARP2, FARS2, FARS2-AS1, FASN, FASTK, FASTKD1, FASTKD2, FASTKD3, FASTKD4,
FASTKD5, FAT1, FAT3, FAU, FBF1, FBH1, FBRS, FBXL12, FBXL13, FBXL16, FBXL17, FBXL18, FBXL19, FBXL5, FBXL6, FBXL7, FBXL9P, FBXO10, FBXO11, FBXO15, FBXO16, FBXO22, FBXO24, FBXO25, FBXO28,
FBXO31, FBXO32, FBXO33, FBXO34, FBXO34-AS1, FBXO38, FBXO4, FBXO42, FBXO45, FBXO46, FBXO48, FBXO6, FBXO8, FBXW11, FBXW2, FBXW5, FBXW7, FBXW8, FBXW9, FCF1, FCHO1, FCHO2, FCHSD2, FCSK, FDFT1,
FDPS, FDPSP6, FDX1, FDX2, FDXR, FECH, FEM1A, FEM1B, FEN1, FER, FERMT2, FERMT3, FERRY3, FEZ2, FEZF1, FEZF1-AS1, FFAR2, FFAR3, FGD4, FGD5-AS1, FGD6, FGF22, FGF9, FGFR1OP2, FGFR2,
FGFR3, FGFR3P4, FGFRL1, FGGY, FGL1, FH, FHAD1, FHAD1-AS1, FHDC1, FHIP1A, FHIP1A-DT, FHIP1B, FHIT, FHL1P1, FHOD3, FIBP, FICD, FIG4, FIGNL1, FIRRM, FIS1, FITM2, FIZ1, FKBP10, FKBP14,
FKBP15, FKBP1A, FKBP3, FKBP4, FKBP8, FKBP9, FKBPL, FKTN, FKTN-AS1, FLAD1, FLCN, FLG2, FLJ30679, FLJ42393, FLNA, FLNB, FLNB-AS1, FLOT1, FLYWCH1, FLYWCH2, FMN1, FMNL3, FMO2, FMO4, FMO6P,
FN3KRP, FNBP1, FNBP1L, FNDC1-IT1, FNDC3A, FNDC3B, FNIP2, FNTA, FNTB, FO704657.1, FOCAD, FOCAD-AS1, FOLH1, FOS, FOSL1, FOSL2, FOXA1, FOXB1, FOXB2, FOXD2-AS1, FOXD3, FOXD3-AS1, FOXG1, FOXJ2, FOXJ3,
FOXK1, FOXK2, FOXN2, FOXN3, FOXN3-AS1, FOXO1, FOXO3, FOXP1, FOXP2, FOXP4, FOXP4-AS1, FOXRED1, FOXRED2, FP325332.1, FPGS, FRA10AC1, FRAT1, FRG1, FRG1-DT, FRG1BP, FRG1CP, FRG1FP, FRG1HP, FRG1JP, FRG2C,
FRK, FRMD4A, FRMD4B, FRMD5, FRMD6, FRMD6-AS1, FRMPD2, FRRS1, FRS2, FRS3, FRY, FRYL, FSAF1, FSD1L, FSHB, FSIP1, FSIP2, FTH1P25, FTO, FUBP1, FUBP3, FUT8, FUZ, FXN, FXR1,
FXYD3, FYCO1, FYN, FYRD1, FYTTD1, FZD1, FZD4, FZD4-DT, FZD5, FZD7, FZD8, FZR1, G2E3, G2E3-AS1, G3BP1, G3BP2, G6PC3, G6PD, GAA, GAB1, GABARAP, GABARAPL1, GABPA, GABPB1, GABPB2,
GABRA6-AS1, GABRB3, GABRG3, GABRP, GADD45A, GADD45G, GADD45GIP1, GAK, GALC, GALE, GALK1, GALK2, GALNT10, GALNT11, GALNT12, GALNT14, GALNT18, GALNT2, GALNT3, GALNT7, GALT, GAMT, GAN, GANAB, GAPDH,
GAPDHP22, GAPVD1, GAR1, GAR1-DT, GAREM1, GARIN5A, GARIN6, GARNL3, GARS1, GART, GAS2, GAS2L1, GAS2L3, GAS5, GAS7, GASK1B, GASK1B-AS1, GATA2, GATAD1, GATAD2A, GATAD2B, GATB, GATC, GATM, GBA1,
GBA1LP, GBA2, GBF1, GBP1, GC, GCA, GCAT, GCC1, GCC2, GCDH, GCFC2, GCLC, GCLM, GCN1, GCNT2, GCNT3, GCOM1, GCSAML, GDAP1, GDAP2, GDF15, GDF9, GDI1, GDI2, GDPGP1,
GEMIN2, GEMIN5, GEMIN6, GEMIN7, GEMIN8, GEN1, GET1, GET3, GET4, GFER, GFI1B, GFM1, GFM2, GFOD3P, GFPT1, GFPT2, GFUS, GGA1, GGA2, GGA3, GGACT, GGCT, GGCX, GGH, GGNBP2,
GGPS1, GGTLC1, GHDC, GHITM, GHRHR, GID4, GID8, GIHCG, GIMAP2, GIMAP5, GIN1, GINM1, GINS1, GINS2, GINS3, GINS4, GIPC1, GIPC2, GIT1, GIT2, GLB1L, GLB1L2, GLB1L3, GLCCI1, GLCE,
GLDC, GLI1, GLI3, GLI4, GLMP, GLO1, GLOD4, GLOD5, GLP2R, GLRX2, GLRX3, GLRX5, GLS, GLT8D1, GLT8D2, GLTC1, GLTP, GLUD1, GLUD1P2, GLUD1P3, GLUD2, GLUL, GLULP1, GLYATL1, GLYATL1-AS1,
GLYCTK, GLYR1, GMDS, GMEB2, GMFB, GMFG, GMNC, GMPPB, GMPS, GNA11, GNA12, GNA13, GNA14, GNAI1, GNAI2, GNAI3, GNAL, GNAQ, GNAS, GNAZ, GNB1, GNB1-DT, GNB2, GNB4, GNB5,
GNG5, GNG7, GNL1, GNL3, GNL3L, GNMT, GNPAT, GNPDA1, GNPNAT1, GNPTAB, GNPTG, GNRH1, GNRHR2, GOLGA1, GOLGA2, GOLGA3, GOLGA4, GOLGA4-AS1, GOLGA7, GOLGA8B, GOLGB1, GOLIM4, GOLM1, GOLPH3, GOLPH3L,
GOLT1A, GOLT1B, GON4L, GON7, GOPC, GORAB, GORAB-AS1, GORASP1, GORASP2, GOSR1, GOSR2, GOT1, GOT1-DT, GOT2, GP2, GPA33, GPAA1, GPALPP1, GPAM, GPANK1, GPAT3, GPAT4, GPATCH2, GPATCH2L, GPATCH3,
GPATCH4, GPBP1, GPBP1L1, GPC2, GPC4, GPC5-AS1, GPCPD1, GPD1L, GPD2, GPHN, GPHRA, GPHRB, GPKOW, GPLD1, GPM6A, GPN2, GPN3, GPNMB, GPR108, GPR137, GPR137C, GPR141, GPR148, GPR155, GPR157,
GPR158, GPR160, GPR161, GPR176, GPR176-DT, GPR179, GPR180, GPR34, GPR37, GPRASP3, GPRC5C, GPS1, GPS2, GPSM3, GPT2, GPX1, GPX5, GPX8, GRAMD1C, GRAMD2B, GRAP2, GRB10, GRB14, GRB2, GRB7,
GREB1, GREB1L, GREB1L-DT, GRHL1, GRHL2, GRHL2-DT, GRHPR, GRIK2, GRIN1, GRIN2B, GRIN3A, GRINA, GRIP1, GRK1, GRK4, GRK6, GRM2, GRM7, GRN, GRPEL1, GRPEL2, GRTP1-AS1, GSDMC, GSK3A, GSK3B,
GSK3B-DT, GSPT1, GSR, GSTA3, GSTA4, GSTCD, GSTO2, GSTP1, GSTZ1, GTF2A1, GTF2A1-AS1, GTF2A2, GTF2B, GTF2E1, GTF2E2, GTF2F1, GTF2F2, GTF2H1, GTF2H3, GTF2H4, GTF2IP12, GTF2IRD1, GTF2IRD1P1, GTF3C3, GTF3C4,
GTF3C5, GTF3C6, GTPBP1, GTPBP2, GTPBP3, GTPBP4, GTPBP6, GTPBP8, GTSE1, GTSE1-DT, GUCD1, GUCY1A1, GUCY1B1, GUF1, GUK1, GULP1, GUSB, GUSBP1, GUSBP11, GUSBP2, GVQW3, GXYLT2, GYS1, GYS2, GZF1,
H1-0, H1-10, H2AC12, H2AC15, H2AC16, H2AC21, H2AX, H2AZ2, H2AZ2-DT, H2BC15, H2BC16P, H2BP3, H3-3A, H3-3B, H3P42, H4C16, H4C2, H4C3, H4C8, HABP4, HACD1, HACD2, HACL1, HACL2, HADHA,
HADHB, HAGH, HAO1, HAP1, HAPSTR1, HARBI1, HARS1, HARS2, HASPIN, HAT1, HAUS2, HAUS3, HAUS4, HAUS5, HAUS5-DT, HAUS6, HAUS7, HAUS8, HAX1, HBEGF, HBP1, HBS1L, HCFC1R1, HCFC2, HCG15,
HCG20, HCG25, HCN3, HDAC1, HDAC11, HDAC11-AS1, HDAC2, HDAC4, HDAC4-AS1, HDAC5, HDAC6, HDAC7, HDAC8, HDAC9, HDGF, HDGFL2, HDIP1, HEATR1, HEATR5A, HEATR5A-DT, HEATR6, HEBP2, HECA, HECTD1, HECTD3,
HECTD4, HECW2-AS1, HEG1, HEIH, HELLS, HELQ, HELZ, HEMK1, HEMK2, HEPN1, HERC1, HERC3, HERC4, HERC5, HERC6, HERPUD1, HERPUD2, HERPUD2-AS1, HEXA, HEXA-AS1, HEXB, HEXD, HEXIM1, HEXIM2, HEY1,
HEY2, HEY2-AS1, HGD, HGH1, HGS, HHAT, HHIP, HIBADH, HIBCH, HIF1A, HIF1A-AS3, HIF1AN, HIGD2B, HIKESHI, HILPDA, HILPDA-AS1, HINFP, HINT1, HINT2, HINT3, HIP1, HIPK1, HIPK1-AS1, HIPK2, HIPK3,
HIRA, HIRIP3, HISLA, HIST1H3B, HIVEP1, HIVEP2, HIVEP3, HJURP, HK1, HLF, HLTF, HLX, HLX-AS1, HM13, HMBOX1, HMBS, HMCN1, HMG20A, HMG20B, HMGB1, HMGB1P13, HMGB2, HMGCL, HMGCR, HMGCS1
